# hyperthyroidism

Organism: Xenopus laevis
Source: Alliance of Genome Resources disease annotations
Evidence codes: IEA electronic annotation

A thyroid gland disease that involves an over production of thyroid hormone.

Associated genes (2):
- serpine1.S (serpin peptidase inhibitor, clade E (nexin, plasminogen activator inhibitor type 1), member 1 S homeolog): marker via orthology, IEA based on SERPINE1 (Hsa)
- serpine1.L (serpin peptidase inhibitor, clade E (nexin, plasminogen activator inhibitor type 1), member 1 L homeolog): marker via orthology, IEA based on SERPINE1 (Hsa)

Further genes annotated to more specific terms (65):
mthfr.L tp53.L il1b.L il6.L cat.3.S cat.2.S cd40.S kif1a.S kif1a.L ptpn22.L tshr.S il6.S igf1r.S cat.2.L vegfa.L cyp1a1.S ifng.L vegfa.S cat.L il18.L il1b.S cat.3.L cd40lg.L c4a.L mthfr.S
dnmt1.S ctla4.L ca1.L vdr.S tp53.S thrb.S cyp1a1.L gstp1.L fkbp1b.L gc.S ctla4.S igf1.S fkbp1b.S ifng.S cd40.L dnmt1.L il10.L il10.S tnf.S adipoq.S ogg1.L adrb2.S adipoq.L adrb2.L tnf.L
vdr.L tg.L thrb.L lta.S il6r.L il6r.S igf1.L tshr.L il18.S itgb3.L esr2.L fas.S cd40lg.S lta.L igf1r.L

Identifier: DOID:7998
Synonyms: hyperthyroid; overactive thyroid; primary hyperthyroidism
Parent terms: is a thyroid gland disease
Child terms with annotated genes: nonautoimmune hyperthyroidism (2); familial gestational hyperthyroidism (2); selective pituitary thyroid hormone resistance (2); Graves' disease (65)
